# SON (SON DNA and RNA binding protein)

Organism: Homo sapiens
Source: ChEA3 tissue library, cervix
Content: genes co-expressed with the factor in samples of this tissue

Co-expressed genes (300):
PIK3CD, SLC37A2, TSPAN14, RSPRY1, FMNL3, PLEKHA7, EPG5, CD37, SUSD6, ARHGAP10, UVSSA, SH2B3, PCNX4, LZTS1, IL21R, CTSH, DENND2D, LAPTM5, STK10, WDFY3, PAG1, IL17RA, LUZP1, USF3, THUMPD2,
ITSN2, ASB16, MIDEAS, APCDD1, PLEKHO2, SLC12A9, ZNF486, FHDC1, ZNF85, FLT1, SLC52A3, ZNF559, SPI1, NFAT5, NAGK, BDH1, SPATA6L, SRRM1, RPL9P32, RALGAPA2, RP11-668G10.2, INAVA, CYP27C1, NOTCH1, RNF111,
DENND1C, STEAP2, SKIL, NPIPB4, EP300, PUM3, C1QA, LCOR, FER, SMC5, TERF1, IL4I1, CD74, PLCH2, ARID5A, CHD9, SFT2D2, SEC14L1, RNF175, ESF1, ZNF800, GNA15, USP4, RASSF4, RPL26P35,
FRMD8, RP11-296A18.5, TMC4, MERTK, GOSR1, MYH9, DNAJC3, AC013429.5, BARD1, L3MBTL4, MT1F, RAB7B, CORO1A, PGF, HLA-DQA1, ZBTB12BP, CRTAM, NCMAP, OPRM1, PRDM2, RPS19P1, HLA-DQB1, DDHD1, DGKH, DLEU7,
ARID1A, RP11-347H15.5, LATS1, UPK1B, CENPCP1, ACOXL, SREK1IP1, MICALL1, STMND1, KIAA0586, BTK, PLXNA1, CELSR1, SRRM1P3, ACOX3, ATP11A, CFLAR, IL36R, N4BP1, STK3, VENTXP4, ZNF90P1, EP400, PARM1, PLEC,
BBS5, ADGRE1, RPL13AP6, SULT1E1, CIITA, ITGB2, RP11-383G10.3, ZNF675, ANKRD12, TPM3P7, HIVEP1, RNASE1, NLRC4, NANOGNB, GPR26, APOL1, RP11-460N11.2, RP11-275F13.3, RPS4XP22, ZNF613, ADAM3A, IRF5, PHAF1, NPM1P22, CBLN2,
MARCHF7, ARHGAP26, AAK1, ACACB, YWHAZP5, ETF1P2, MAPK8IP2, RP11-1109M24.13, TMCC3, ZNF559-ZNF177, LINS1, BCL11A, ZNFX1, AC009413.2, DOP1B, CTD-2370N5.3, AC074117.13, WNK3, KIF6, KLF2, DENND3, HYCC2, LILRB4, UBXN11, RP11-428J1.2,
SYK, RP11-390P2.2, RP11-62E14.2, REL, NCKAP1L, MYNN, PTMAP4, RP11-492M23.2, ZNF728, RBP7, RP11-757G14.3, RPL34P6, RHOXF2, RP11-80I15.1, ATP8B1, HMGB2P1, CYTL1, MTATP8P1, AP000568.2, RP13-383K5.4, GJC1, ODCP, ASXL2, INO80D, GALNT4,
TRIP11, RPL7P56, TRIM62, SDR42E1, HMGN2P6, FRYL, TRGV8, TAPBP, HRH4, DENND2C, RP1-140K8.2, RPL19P13, PIK3CB, YWHAZP2, RP4-612B15.2, FCGR1CP, PPIAL4F, RPS3AP35, ZNF850, ARPC3P2, MINDY2, DEGS2, RPL35AP26, IBSP, TRAV27,
UBE3AP2, RP11-288G3.3, NRBF2P1, AGPAT4, RPLP1P13, CSNK1G2P1, RP11-52B19.1, RP11-32B5.1, RP11-781E19.1, RPS17P13, AP000343.1, TERF1P4, ZNF723, ZNF292, TERF1P1, AC093166.1, RP11-696L21.2, TERF1P3, RPS23P3, RPL35AP19, AP000641.1, PI4KA, CHORDC2P, RP11-157L10.1, MTND6P4,
RP11-310A13.2, FRG2B, RP1-228H13.2, RP11-112N19.1, FCHO2, RP11-478B9.2, RPL21P129, ASB15, RPS3AP4, RPL21P12, ZNF534, CTD-2651B20.2, RP11-478H16.1, HMGB1P29, RP11-235D19.2, RP11-264F23.1, CSPG4P12, AHNAK, JAK2, RP11-395C3.1, RRN3P1, ZNF407, RPL17P25, RP1-313L4.4, RP11-864J10.2,
RP11-297B17.2, TMEM40, RP11-366M4.1, RP11-701I24.1, RGS12, RPL7P12, ARL13B, RP11-51L5.2, RPL21P133, NACA4P, ADAM17, CYLD, RP11-941H19.1, HNRNPA1P32, NHSL1, RP11-7G12.1, RPS24P6, KRABD1, GPATCH2L, RPL5P5, AL078584.1, SACK1F, HNRNPCP8, AC013429.4, RPL31P61
